positive regulation of granulocyte macrophage colony-stimulating factor production
Gallus gallus, Gene Ontology annotations

Any process that activates or increases the frequency, rate, or extent of granulocyte macrophage colony-stimulating factor production.

Identifier: GO:0032725
Synonyms: positive regulation of GM-CSF production; positive regulation of granulocyte macrophage colony stimulating factor production; up regulation of granulocyte macrophage colony-stimulating factor production; up-regulation of granulocyte macrophage colony-stimulating factor production; upregulation of granulocyte macrophage colony-stimulating factor production
Parent terms: is a positive regulation of cytokine production; is a regulation of granulocyte macrophage colony-stimulating factor production; is a positive regulation of protein metabolic process
Regulates: positively regulates granulocyte macrophage colony-stimulating factor production
Aspect: biological process
Evidence codes: IEA electronic annotation

Genes annotated directly: involved in, IEA (4):
- ISL1 (ISL LIM homeobox 1)
- CARD9 (caspase recruitment domain family member 9)
- IL12B (interleukin 12B)
- A0A8V0XI19
